Gene list: Rough Endoplasmic Reticulum Membrane (GO:0030867)
Species: Homo sapiens
Database: Enrichr library GO Cellular Component 2026
Set type: genes annotated to a Gene Ontology cellular component
Resource: http://www.geneontology.org/

Genes (9):
RPS28, ZC3H12A, UBA1, RPS26, EPM2A, ALG5, MACO1, RPS29, RPL27
